Organism: Caenorhabditis elegans
Source: Gene Ontology annotations
Aspect: molecular function
Evidence codes: IBA biological aspect of ancestor

Genes annotated directly (1):
- slc-25A10 (Mitochondrial dicarboxylate carrier): enables, IBA

GO term: oxaloacetate transmembrane transporter activity
Enables the transfer of oxaloacetate, the anion of oxobutanedioic acid, from one side of a membrane to the other.
Identifier: GO:0015131
Parent terms: is a C4-dicarboxylate transmembrane transporter activity
